Organism: Homo sapiens
Source: DisGeNET, all sources
Class: Sign or Symptom

Score 0.1 to 0.3 (1):
GAD1

Score below 0.1, mostly text-mined (109):
- BDNF (brain derived neurotrophic factor)
- SLC6A4 (solute carrier family 6 member 4)
- ATF7IP (activating transcription factor 7 interacting protein)
- GAD2 (glutamate decarboxylase 2)
- TPH2 (tryptophan hydroxylase 2)
- CECR (cat eye syndrome chromosome region)
- CRH (corticotropin releasing hormone)
- IL6 (interleukin 6)
- APOE (apolipoprotein E)
- ARSA (arylsulfatase A)
- OPN1SW (opsin 1, short wave sensitive)
- FGD1 (FYVE, RhoGEF and PH domain containing 1)
- FGF9 (fibroblast growth factor 9)
- HP (haptoglobin)
- KRT7 (keratin 7)
- LEP (leptin)
- MAOA (monoamine oxidase A)
- PNOC (prepronociceptin)
- TAL1 (TAL bHLH transcription factor 1, erythroid differentiation factor)
- SCLY (selenocysteine lyase)
- COPD (Pulmonary disease, chronic obstructive, severe early-onset)
- ARSI (arylsulfatase family member I)
- ACHE (acetylcholinesterase (Yt blood group))
- ADM (adrenomedullin)
- ADRA1A (adrenoceptor alpha 1A)
- ADRA2B (adrenoceptor alpha 2B)
- ADRB2 (adrenoceptor beta 2)
- AMY1A (amylase alpha 1A)
- AMY1B (amylase alpha 1B)
- AMY1C (amylase alpha 1C)
- APP (amyloid beta precursor protein)
- BCHE (butyrylcholinesterase)
- BID (BH3 interacting domain death agonist)
- BRS3 (bombesin receptor subtype 3)
- TSPO (translocator protein)
- CAT (catalase)
- CBR1 (carbonyl reductase 1)
- CNR1 (cannabinoid receptor 1)
- COMT (catechol-O-methyltransferase)
- CRHR1 (corticotropin releasing hormone receptor 1)
- CRP (C-reactive protein)
- CRYGD (crystallin gamma D)
- CYP2E1 (cytochrome P450 family 2 subfamily E member 1)
- DPP4 (dipeptidyl peptidase 4)
- DRD4 (dopamine receptor D4)
- EDNRA (endothelin receptor type A)
- FAAH (fatty acid amide hydrolase)
- FKBP5 (FKBP prolyl isomerase 5)
- FMR1 (fragile X messenger ribonucleoprotein 1)
- GAS1 (growth arrest specific 1)
- GCH1 (GTP cyclohydrolase 1)
- GLI2 (GLI family zinc finger 2)
- GPR42 (G protein-coupled receptor 42)
- GSK3B (glycogen synthase kinase 3 beta)
- HTR1A (5-hydroxytryptamine receptor 1A)
- CFI (complement factor I)
- IL1B (interleukin 1 beta)
- CXCL8 (C-X-C motif chemokine ligand 8)
- IL10 (interleukin 10)
- IL13 (interleukin 13)
- IL18 (interleukin 18)
- LTA (lymphotoxin alpha)
- LTBP3 (latent transforming growth factor beta binding protein 3)
- MEA1 (male-enhanced antigen 1)
- MIF (macrophage migration inhibitory factor)
- MMP2 (matrix metallopeptidase 2)
- MPI (mannose phosphate isomerase)
- NPY (neuropeptide Y)
- SERPINE1 (serpin family E member 1)
- SERPINB2 (serpin family B member 2)
- PER1 (period circadian regulator 1)
- CFP (complement factor properdin)
- PPARA (peroxisome proliferator activated receptor alpha)
- PRL (prolactin)
- PSEN1 (presenilin 1)
- CCL2 (C-C motif chemokine ligand 2)
- SDHD (succinate dehydrogenase complex subunit D)
- SLC1A1 (solute carrier family 1 member 1)
- SMS (spermine synthase)
- SNCA (synuclein alpha)
- SSTR4 (somatostatin receptor 4)
- SULT1A1 (sulfotransferase family 1A member 1)
- TACR1 (tachykinin receptor 1)
- TBCA (tubulin folding cofactor A)
- TIA1 (TIA1 cytotoxic granule associated RNA binding protein)
- ST8SIA4 (ST8 alpha-N-acetyl-neuraminide alpha-2,8-sialyltransferase 4)
- SGCE (sarcoglycan epsilon)
- LPAR2 (lysophosphatidic acid receptor 2)
- TBX4 (T-box transcription factor 4)
- PPM1F (protein phosphatase, Mg2+/Mn2+ dependent 1F)
- SMC2 (structural maintenance of chromosomes 2)
- CXCR6 (C-X-C motif chemokine receptor 6)
- CORIN (corin, serine peptidase)
- CIT (citron rho-interacting serine/threonine kinase)
- SEPHS1 (selenophosphate synthetase 1)
- PDSS1 (decaprenyl diphosphate synthase subunit 1)
- SULT4A1 (sulfotransferase family 4A member 1)
- CRNKL1 (crooked neck pre-mRNA splicing factor 1)
- SIAE (sialic acid acetylesterase)
- APPL2 (adaptor protein, phosphotyrosine interacting with PH domain and leucine zipper 2)
- ACKR3 (atypical chemokine receptor 3)
- GAS5 (growth arrest specific 5)
- CREB3L1 (cAMP responsive element binding protein 3 like 1)
- LRRK2 (leucine rich repeat kinase 2)
- NPSR1 (neuropeptide S receptor 1)
- MDD1 (Major depressive disorder)
- MIR663A (microRNA 663a)
- ECT (centralopathic epilepsy)
- BED (Bornholm eye disease)

Disease: Anxiety symptoms
UMLS: C0860603
